Organism: Xenopus laevis
Source: Xenbase phenotype annotations

Genes whose perturbation gives this phenotype (6):
- fbl.L (fibrillarin L homeolog): morpholino injection PMID:35041640
- nucleolin.L (nucleolin multifunctional protein L homeolog): morpholino injection PMID:35041640
- pax6.S (paired box 6 S homeolog): CRISPR PMID:31872467
- pax6.L (paired box 6 L homeolog): CRISPR PMID:31872467
- fbl.S (fibrillarin S homeolog): morpholino injection PMID:35041640
- ubtf.L (upstream binding transcription factor L homeolog): morpholino injection PMID:35041640

Phenotype: decreased size of the retinal pigmented epithelium
An abnormal reduction in the size of the retinal pigmented epithelium.
Identifier: XPO:0128884
Synonyms: abnormally small retinal pigmented epithelium
